Organism: Bos taurus
Source: Gene Ontology annotations
Aspect: molecular function
Evidence codes: IEA electronic annotation

Genes annotated directly (2):
- PIGM (phosphatidylinositol glycan anchor biosynthesis class M): enables, IEA
- PIGV (phosphatidylinositol glycan anchor biosynthesis class V): enables, IEA

Further genes annotated to more specific terms (1):
PIGB

GO term: GPI mannosyltransferase activity
Catalysis of the transfer of an alpha-D-mannosyl residue from dolichol-P-mannose to GlcN-acyl-PI bearing 0-3 mannoses during formation of the GPI precursor.
Identifier: GO:0004376
Synonyms: glycolipid mannosyl transferase activity
Parent terms: is a mannosyltransferase activity
Child terms with annotated genes: dol-P-Man:Man(1)GlcN-acyl-PI alpha-1,6-mannosyltransferase activity (1); dol-P-Man:Man(2)GlcN-acyl-PI alpha-1,2-mannosyltransferase activity (1); dol-P-Man:GlcN-acyl-PI alpha-1,4-mannosyltransferase activity (1)
